Organism: Homo sapiens
Source: Harmonizome dataset TISSUES Text-mining Tissue Protein Expression Evidence Scores
Set type: tissue
Association: protein-tissue associations from automated text-mining of biomedical literature
Measurement: association by text-mining

Genes (423):
ATP2C1, PCSK9, CFTR, EGFR, NDUFC2, ITPRIPL2, RGS11, TP53, RAB5A, SFTPA1, PCSK7, AKT1, MED12L, CASP3, KCNN4, LAYN, CALU, ERBB2, TJP1, KRR1, NRAS, BIRC5, CDH1, KRAS, HRAS,
NHERF1, ASB12, SAMD14, CCDC6, HS3ST3A1, ANXA5, RACK1, MUC5B, CAPN8, COMMD1, SPINK6, OCLN, TMEM135, IGDCC4, CT83, KCNE3, MMP2, HNRNPA2B1, EEF1A2, ADPGK, ACE2, TIMM8B, BAX, PIGR, RPL23,
MMP9, KCNQ1, ERBB3, TM4SF4, ESM1, ING4, CCNL2, MCRIP2, CCND1, BCL2, PRDX1, ROR1, TERT, MT1X, CMC2, PLAU, SLC4A2, CD46, DIXDC1, PTEN, CYP1A1, PTGS2, ABCB1, AKAP13, TYMS,
SRPK2, ADCY10, SLC17A9, ALKBH3, PRDM5, IGHV3-30, MARVELD3, SFTPB, CDAN1, KCNK1, NKX2-1, ANXA1, RRM1, TGM1, LRPPRC, TGFB1, BEST4, FGL1, MMP7, EMILIN2, TIMM8A, SCNN1A, CCNB3, TENM2, RNF6,
VEGFC, MET, AHR, BCL2L1, BATF2, MED19, ANXA10, GOPC, EDAR, CSAG2, CSAG3, FKBP8, ABCC3, COL4A5, SLC7A2, TMPRSS2, PMEPA1, GPC5, CAPRIN2, SCGB1A1, SEPHS1, C19orf48P, PARG, MIR98, KCNK5,
CEACAM6, CASP8, AGR2, STRAP, TM4SF5, PARP3, CCNA2, RBM5, CD55, IGF1R, AREG, NME1, CDKN2A, PRKDC, CXCL8, SLC6A14, VEGFA, HIF1A, CD59, KREMEN1, BCAR1, NPL, MUC1, CYP1B1, KRT8,
RET, AKT2, GSTA3, GRHPR, FHIT, GSTA4, GSTA2, SORBS2, CLDN1, SKP2, GSTA1, SVIL, CLDN7, GART, PHF13, E2F3, ABCC11, KIR3DL1, CPA2, MUC4, FN1, MTA3, HSP90AA1, GSTM4, TP53BP2,
IL6, CIMIP1, ALB, PLK1, COL4A3, RPS6KA1, JUN, RPL19, PRKCE, ERBB4, TOP1, DDT, FOXM1, CDKN1A, EPRS1, SRC, CLDN14, SRPK1, KLF6, CIDEB, EPCAM, SCGB3A1, SLC7A7, EZR, KAT5,
XAGE1B, TM4SF1, ICAM1, PBX2, SMAD2, ZEB1, PARP1, BEST2, SLC7A6, CXCL5, IFNL2, SFTPA2, SLC12A1, SLC7A1, PLA2G4A, TANK, RBM3, EIF3A, GSTP1, DNAH8, PLA2G1B, IL1B, CPA1, CHEK1, VCP,
MAGEE1, BSND, CPSF4, CLCA1, SLC7A4, PLK3, KCNMA1, ABCG2, SLC4A4, FGF7, PTGER4, INS, TYRO3, MUC2, LRPAP1, HMGA1, CADM1, TMPRSS4, RCHY1, CD82, HSPA8, ST6GALNAC1, CD40LG, HNRNPDL, KCNJ16,
CCNB1, FCGRT, PLA2G10, ZNF217, HOXB9, EIF2AK3, SLC28A1, LAP3, SERPINF1, PIGA, CLCN6, GJA1, MDM2, PROM1, HSPA4, FZD9, TSPAN8, RB1, HNRNPC, TNFSF10, HSPA2, DNASE1L3, HBE1, SLC28A2, HADHB,
CXCL10, CSF2, KCNQ5, FLT1, PLG, SLC26A4, AXL, SLC6A1, S100A11, FOLH1, SCN3A, GSTM2, SCN8A, PARK7, PTBP1, RYK, EEF1A1, FZD7, FZD2, SARS1, FBXO17, TBXAS1, SCNN1G, TFRC, PIN1,
IVL, TRADD, IFNB1, UGT1A10, UGT1A8, CSF1R, CNTN3, CDH2, FAU, S100B, SKP1, CST7, TGM2, MYH7, MAEA, HMGB2, FLNB, IGBP1, ERCC5, ATIC, TXNL1, CDC25C, DKK1, MX2, EPB41,
PDGFB, WNT3A, PSMC6, F2, NDUFS7, AMFR, DACH1, TK1, PBX1, RARB, TJP3, RARS1, IL1A, KCNK6, ADORA2B, ATF1, IFNL1, KCNE2, F2RL1, ADAM28, REV3L, CD40, CLCNKB, SRRM2, KRT75,
AKAP1, CD79A, PRDX5, KCNQ3, TOP2B, ALPG, PIAS1, ALPL, ALPP, DNAJC5, MRPS7, FLNA, TNF, KCNQ4, ADCY2, LYZ, BCL2L11, ABCC1, BAK1, DPYD, ASIC2, CAV1, EEF2, PTPN13, SLC29A2,
KCNK2, NHERF2, MYO6, TEK, CDK4, ZNF185, APAF1, GPBAR1, DAB2, GGH, HRG, IGLV2-8, TTR, HK1, S100A10, NFKBIA, ZHX2, DRD2, GUCY2C, NPR1, BEST1, THOP1, CLEC4M, CD4, ANG,
CLCA4, VIPR1, WWOX, PTK2, SACS, PPP6C, PPP5C, PPP3CC, PPP2CB, CLCA2, P2RY6, MVP, HDAC9, KCNJ12, SLC3A2, NME3, NME4, CTSL, PPEF1, PDE4D, SLC1A3, ST8SIA2, CLCN3

Gene list: lung adenocarcinoma cell line
